Organism: Homo sapiens
Source: Enrichr library lncHUB lncRNA Co-Expression
Set type: genes whose expression correlates most with the named gene across public RNA-seq samples
Resource: https://amp.pharm.mssm.edu/lnchub/

Genes (100):
- TPMT (thiopurine S-methyltransferase)
- CCDC24 (coiled-coil domain containing 24)
- INPP5J (inositol polyphosphate-5-phosphatase J)
- KATNAL2 (katanin catalytic subunit A1 like 2)
- ABHD14A (abhydrolase domain containing 14A)
- SMIM5 (small integral membrane protein 5)
- FKBP2 (FKBP prolyl isomerase 2)
- KLHL3 (kelch like family member 3)
- UQCC2 (ubiquinol-cytochrome c reductase complex assembly factor 2)
- CMTM4 (CKLF like MARVEL transmembrane domain containing 4)
- DRC11 (dynein regulatory complex subunit 11)
- SVOPL (SVOP like)
- C16orf89 (chromosome 16 open reading frame 89)
- S100A13 (S100 calcium binding protein A13)
- SLC25A38 (solute carrier family 25 member 38)
- NUDT14 (nudix hydrolase 14)
- CHCHD10 (coiled-coil-helix-coiled-coil-helix domain containing 10)
- AK1 (adenylate kinase 1)
- ATP6V1G3 (ATPase H+ transporting V1 subunit G3)
- ISCU (iron-sulfur cluster assembly enzyme)
- RTP2 (receptor transporter protein 2)
- TSHR (thyroid stimulating hormone receptor)
- ISCA2 (iron-sulfur cluster assembly 2)
- SNX5 (sorting nexin 5)
- NOXA1 (NADPH oxidase activator 1)
- FBXL9P (F-box and leucine rich repeat protein 9, pseudogene)
- TRMT9B (tRNA methyltransferase 9B (putative))
- STXBP6 (syntaxin binding protein 6)
- MAGIX (MAGI family member, X-linked)
- CRB3 (crumbs cell polarity complex component 3)
- FSCN2 (fascin actin-bundling protein 2, retinal)
- SIAE (sialic acid acetylesterase)
- LCN12 (lipocalin 12)
- LIPG (lipase G, endothelial type)
- NUDT22 (nudix hydrolase 22)
- ECI1 (enoyl-CoA delta isomerase 1)
- COX4I1 (cytochrome c oxidase subunit 4I1)
- MMP15 (matrix metallopeptidase 15)
- ODAD3 (outer dynein arm docking complex subunit 3)
- PDE8B (phosphodiesterase 8B)
- EPOR (erythropoietin receptor)
- DNAJC4 (DnaJ heat shock protein family (Hsp40) member C4)
- MFSD6L (major facilitator superfamily domain containing 6 like)
- CYBA (cytochrome b-245 alpha chain)
- PVALB (parvalbumin)
- SCNN1A (sodium channel epithelial 1 subunit alpha)
- BSG (basigin (Ok blood group))
- KCNQ1 (potassium voltage-gated channel subfamily Q member 1)
- NALF2 (NALCN channel auxiliary factor 2)
- ILDR1 (immunoglobulin like domain containing receptor 1)
- NDUFAF3 (NADH:ubiquinone oxidoreductase complex assembly factor 3)
- TEX264 (testis expressed 264, ER-phagy receptor)
- RAP1GAP (RAP1 GTPase activating protein)
- DNAJC30 (DnaJ heat shock protein family (Hsp40) member C30)
- RGL3 (ral guanine nucleotide dissociation stimulator like 3)
- NPC2 (NPC intracellular cholesterol transporter 2)
- COX7C (cytochrome c oxidase subunit 7C)
- ATP5IF1 (ATP synthase inhibitory factor subunit 1)
- LPCAT2 (lysophosphatidylcholine acyltransferase 2)
- S100A5 (S100 calcium binding protein A5)
- TG (thyroglobulin)
- RILP (Rab interacting lysosomal protein)
- PRDX5 (peroxiredoxin 5)
- SLC26A7 (solute carrier family 26 member 7)
- GAL3ST3 (galactose-3-O-sulfotransferase 3)
- ABHD11 (abhydrolase domain containing 11)
- MCRIP2 (MAPK regulated corepressor interacting protein 2)
- SLC25A29 (solute carrier family 25 member 29)
- MAPKAPK3 (MAPK activated protein kinase 3)
- RSPH6A (radial spoke head 6 homolog A)
- CLNK (cytokine dependent hematopoietic cell linker)
- TMED4 (transmembrane p24 trafficking protein 4)
- DUSP15 (dual specificity phosphatase 15)
- NEK8 (NIMA related kinase 8)
- NDUFB2 (NADH:ubiquinone oxidoreductase subunit B2)
- EMC10 (ER membrane protein complex subunit 10)
- NKX2-1 (NK2 homeobox 1)
- GPRC5C (G protein-coupled receptor class C group 5 member C)
- PAX8 (paired box 8)
- ANKS6 (ankyrin repeat and sterile alpha motif domain containing 6)
- SLC25A39 (solute carrier family 25 member 39)
- AP1M2 (adaptor related protein complex 1 subunit mu 2)
- PGP (phosphoglycolate phosphatase)
- TMEM233 (transmembrane protein 233)
- SLC2A11 (solute carrier family 2 member 11)
- ANKDD1B (ankyrin repeat and death domain containing 1B)
- MROH1 (maestro heat like repeat family member 1)
- TMEM243 (transmembrane protein 243)
- HHEX (hematopoietically expressed homeobox)
- RAPGEF3 (Rap guanine nucleotide exchange factor 3)
- ZNF19 (zinc finger protein 19)
- ZC2HC1C (zinc finger C2HC-type containing 1C)
- ATP6V1B1 (ATPase H+ transporting V1 subunit B1)
- PIGQ (phosphatidylinositol glycan anchor biosynthesis class Q)
- PRSS45P (serine protease 45, pseudogene)
- ATAD3C (ATPase family AAA domain containing 3C)
- KCNJ16 (potassium inwardly rectifying channel subfamily J member 16)
- WDR86 (WD repeat domain 86)
- B9D1 (B9 domain containing 1)
- BSND (barttin CLCNK type accessory subunit beta)

Gene set: LINC00336
